GO term: pyramidal neuron differentiation
Species: Mus musculus
Database: Gene Ontology annotations
Description: The process in which a neuroblast or one of its progeny commits to a pyramidal neuron fate, migrates from the ventricular zone to the appropriate layer in the cortex and develops into a mature neuron.
Identifier: GO:0021859
Parent terms: is a central nervous system neuron differentiation
Child terms with annotated genes: pyramidal neuron development (15); hippocampal pyramidal neuron differentiation (1)
Aspect: biological process
Evidence codes: IDA direct assay; IMP mutant phenotype

Genes annotated directly (5):
- Gba1 (glucosylceramidase beta 1): acts upstream of or within, IMP PMID:17954912
- Lypd6 (LY6/PLAUR domain containing 6): acts upstream of or within, IDA PMID:32467358
- Tuba1a (tubulin, alpha 1A): involved in, IMP PMID:22101068
- Ulk4 (unc-51-like kinase 4): acts upstream of or within, IMP PMID:35522199
- Unc5d (unc-5 netrin receptor D): acts upstream of or within, IDA PMID:22726835

Further genes annotated to more specific terms (16):
- Ogdh (oxoglutarate (alpha-ketoglutarate) dehydrogenase (lipoamide))
- Dcx (doublecortin)
- Atg7 (autophagy related 7)
- Adat3 (adenosine deaminase, tRNA-specific 3)
- Foxg1 (forkhead box G1)
- Plxna3 (plexin A3)
- Zmiz1 (zinc finger, MIZ-type containing 1)
- Slc4a10 (solute carrier family 4, sodium bicarbonate cotransporter-like, member 10)
- Adat2 (adenosine deaminase, tRNA-specific 2)
- Kcnq2 (potassium voltage-gated channel, subfamily Q, member 2)
- Uqcrq (ubiquinol-cytochrome c reductase, complex III subunit VII)
- Disc1 (disrupted in schizophrenia 1)
- Dclk2 (doublecortin-like kinase 2)
- Fgfr2 (fibroblast growth factor receptor 2)
- Atp7a (ATPase, copper transporting, alpha polypeptide)
- Scyl2 (SCY1-like 2 (S. cerevisiae))
